Organism: Homo sapiens
Source: GenCC gene-disease validity submissions

Genes (1):
- SMPD4 (sphingomyelin phosphodiesterase 4): moderate (autosomal recessive, Ambry Genetics); strong (autosomal recessive, Labcorp Genetics (formerly Invitae)) PMID:31495489; strong (autosomal recessive, PanelApp Australia) PMID:31495489; strong (autosomal recessive, G2P) PMID:31495489; 1 more

Disease: neurodevelopmental disorder with microcephaly, arthrogryposis, and structural brain anomalies
Identifier: MONDO:0032838
